Organism: Canis lupus familiaris
Source: Gene Ontology annotations
Aspect: cellular component
Evidence codes: IEA electronic annotation

Genes annotated directly (1):
- BUD13 (BUD13 homolog): part of, IEA

GO term: RES complex
A protein complex that is required for efficient splicing, and prevents leakage of unspliced pre-mRNAs from the nucleus (named for pre-mRNA REtention and Splicing). In Saccharomyces, the complex consists of Ist3p, Bud13p, and Pml1p.
Identifier: GO:0070274
Synonyms: pre-mRNA retention and splicing complex
Parent terms: is a nuclear protein-containing complex
